# glycogen storage disease Ib

Organism: Xenopus tropicalis
Source: Alliance of Genome Resources disease annotations
Evidence codes: IEA electronic annotation

A glycogen storage disease I that has material basis in homozygous or compound heterozygous mutation in the G6PT1 gene (SLC37A4), which encodes glucose-6-phosphate translocase, on chromosome 11q23.

Associated genes (1):
- slc37a4 (solute carrier family 37 member 4): implicated via orthology, IEA based on SLC37A4 (Hsa), Slc37a4 (Mmu)

Identifier: DOID:0081330
Synonyms: glucose-6-phosphate transport defect; glycogen storage disease type IB; GSD1B; GSD Ib
Parent terms: is a autosomal recessive disease; is a glycogen storage disease I
